Organism: Macaca mulatta
Source: Gene Ontology annotations
Aspect: molecular function
Evidence codes: IBA biological aspect of ancestor; IEA electronic annotation

Genes annotated directly (4):
- ACVR1B: contributes to, IEA
- ACVR1C: enables, IEA
- ACVR2A: contributes to, IEA | enables, IEA
- ACVR2B: enables, IBA

Further genes annotated to more specific terms (5):
BMPR2, ACVRL1, ACVR1, TGFBR2, TGFBR1

GO term: activin receptor activity
Combining with activin and transmitting the signal from one side of the membrane to the other to initiate a change in cell activity. Activin is one of two gonadal glycoproteins related to transforming growth factor beta.
Identifier: GO:0017002
Synonyms: activin-activated receptor activity
Parent terms: is a transmembrane receptor protein serine/threonine kinase activity
Child terms with annotated genes: activin receptor activity, type I (7); activin receptor activity, type II (3)
